Organism: Dictyostelium discoideum
Source: Gene Ontology annotations
Aspect: molecular function
Evidence codes: IEA electronic annotation

Genes annotated directly (1):
- coq3 (3,4-dihydroxy-5-hexaprenylbenzoate methyltransferase): enables, IEA

GO term: 3-demethylubiquinone 3-O-methyltransferase activity
Catalysis of the reaction: a 3-demethylubiquinone + S-adenosyl-L-methionine = a ubiquinone + S-adenosyl-L-homocysteine.
Identifier: GO:0120537
Parent terms: is a O-methyltransferase activity; is a S-adenosylmethionine-dependent methyltransferase activity
